Organism: Homo sapiens
Source: HGNC gene groups

Members (5):
FRZB, SFRP1, SFRP2, SFRP4, SFRP5

Gene group: Secreted frizzled-related proteins (SFRP)
The Secreted frizzled-related protein (SFRP) family consists of five secreted glycoproteins in humans (SFRP1, SFRP2, SFRP3 [FRZB], SFRP4, SFRP5) that act as extracellular signaling ligands. Each SFRP is around 300 amino acids in length and contains a cysteine-rich domain (CRD) that shares 30-50% sequence homology with the CRD of Frizzled (Fz) receptors. SFRPs are able to bind Wnt proteins and Fz receptors in the extracellular compartment.
Identifier: HGNC group 733
